# GABPB1

Organism: Homo sapiens
Source: miEAA, miRTarBase mature

microRNAs (157):
hsa-let-7c-5p, hsa-miR-17-5p, hsa-miR-20a-5p, hsa-miR-372-3p, hsa-miR-1914-5p, hsa-miR-3190-5p, hsa-miR-661, hsa-let-7d-5p, hsa-miR-4537, hsa-miR-6884-5p, hsa-miR-371b-5p, hsa-miR-340-5p, hsa-miR-4663, hsa-let-7g-5p, hsa-miR-3973, hsa-miR-371a-5p, hsa-miR-4731-5p, hsa-miR-5694, hsa-miR-216a-5p, hsa-miR-6759-3p, hsa-miR-550a-5p, hsa-miR-7-2-3p, hsa-miR-6822-5p, hsa-miR-3175, hsa-miR-3922-3p,
hsa-miR-106a-5p, hsa-miR-4779, hsa-miR-548e-5p, hsa-miR-4538, hsa-miR-6511a-3p, hsa-miR-5089-5p, hsa-miR-512-3p, hsa-miR-603, hsa-miR-5584-5p, hsa-miR-510-3p, hsa-miR-6511b-3p, hsa-miR-4757-5p, hsa-miR-4458, hsa-miR-98-5p, hsa-miR-4453, hsa-miR-4494, hsa-miR-4438, hsa-miR-1271-3p, hsa-miR-1226-3p, hsa-miR-302d-3p, hsa-miR-7-1-3p, hsa-miR-4451, hsa-miR-6744-3p, hsa-miR-4719, hsa-miR-665,
hsa-miR-7977, hsa-miR-6500-3p, hsa-miR-377-5p, hsa-miR-1229-3p, hsa-miR-5589-5p, hsa-miR-20b-5p, hsa-let-7f-5p, hsa-miR-619-5p, hsa-miR-7158-3p, hsa-miR-6742-3p, hsa-miR-766-3p, hsa-miR-550a-3-5p, hsa-miR-4252, hsa-miR-520c-3p, hsa-miR-191-3p, hsa-miR-4768-3p, hsa-miR-3929, hsa-miR-3176, hsa-miR-655-5p, hsa-miR-4266, hsa-miR-1262, hsa-miR-2682-3p, hsa-miR-1827, hsa-miR-6086, hsa-miR-6840-3p,
hsa-miR-6893-5p, hsa-miR-6781-3p, hsa-miR-4634, hsa-miR-4746-3p, hsa-miR-6784-3p, hsa-miR-4733-3p, hsa-miR-372-5p, hsa-miR-6504-3p, hsa-miR-519d-3p, hsa-miR-203b-3p, hsa-miR-6831-5p, hsa-miR-6862-3p, hsa-miR-7151-3p, hsa-miR-940, hsa-miR-433-3p, hsa-miR-654-3p, hsa-miR-4635, hsa-let-7e-5p, hsa-miR-485-5p, hsa-miR-3614-5p, hsa-miR-6889-3p, hsa-miR-4638-5p, hsa-miR-6720-5p, hsa-miR-106b-5p, hsa-miR-302e,
hsa-miR-302b-3p, hsa-miR-5690, hsa-miR-4701-3p, hsa-miR-214-5p, hsa-miR-6514-3p, hsa-miR-526b-3p, hsa-miR-1231, hsa-miR-93-5p, hsa-miR-34b-3p, hsa-miR-6808-5p, hsa-miR-6849-3p, hsa-miR-6750-5p, hsa-miR-6794-5p, hsa-miR-135a-3p, hsa-miR-302c-3p, hsa-miR-6771-5p, hsa-miR-4716-3p, hsa-miR-7160-5p, hsa-miR-616-5p, hsa-miR-4478, hsa-miR-4695-5p, hsa-let-7b-5p, hsa-miR-6807-5p, hsa-miR-192-5p, hsa-miR-3941,
hsa-miR-3927-3p, hsa-miR-1307-3p, hsa-miR-548m, hsa-miR-6811-3p, hsa-miR-520a-3p, hsa-let-7a-5p, hsa-miR-6819-3p, hsa-miR-4722-5p, hsa-miR-6877-3p, hsa-miR-6776-5p, hsa-miR-373-5p, hsa-miR-1224-3p, hsa-miR-302a-3p, hsa-miR-4649-3p, hsa-miR-373-3p, hsa-miR-520b-3p, hsa-miR-6506-5p, hsa-miR-520d-3p, hsa-miR-215-5p, hsa-let-7i-5p, hsa-miR-765, hsa-miR-6512-3p, hsa-miR-6736-5p, hsa-miR-4680-5p, hsa-miR-4500,
hsa-miR-7162-3p, hsa-miR-3145-3p, hsa-miR-8077, hsa-miR-6746-5p, hsa-miR-216b-5p, hsa-miR-9500, hsa-miR-520e-3p
